Organism: Danio rerio
Source: Gene Ontology annotations
Aspect: biological process
Evidence codes: IBA biological aspect of ancestor; IEA electronic annotation; ISS sequence or structural similarity

Genes annotated directly (1):
- atl1 (atlastin GTPase 1): involved in, IBA

Genes annotated directly: involved in, IEA (45):
- kcnf1b (potassium voltage-gated channel modifier subfamily F member 1b)
- kcnb1 (potassium voltage-gated channel subfamily B member 1)
- si:rp71-39b20.4 (si:rp71-39b20.4)
- kctd9a (potassium channel tetramerization domain containing 9a)
- kctd6a (potassium channel tetramerization domain containing 6a)
- kcng4b (potassium voltage-gated channel modifier subfamily G member 4b)
- kcnc1b (potassium voltage-gated channel subfamily C member 1b)
- kctd14 (potassium channel tetramerization domain containing 14)
- kcna7 (potassium voltage-gated channel subfamily A member 7)
- kcna2b (potassium voltage-gated channel subfamily A member 2b)
- kcna1b (potassium voltage-gated channel subfamily A member 1b)
- kcnd2 (potassium voltage-gated channel subfamily D member 2)
- kcnb2b (potassium voltage-gated channel subfamily B member 2b)
- kcnv2b (potassium voltage-gated channel modifier subfamily V member 2b)
- si:dkey-43k4.5 (si:dkey-43k4.5)
- kcna10a (potassium voltage-gated channel subfamily A member 10a)
- kcnb2a (potassium voltage-gated channel subfamily B member 2a)
- kcna10b
- kctd1 (potassium channel tetramerization domain containing 1)
- kcna4 (potassium voltage-gated channel subfamily A member 4)
- kctd5b (potassium channel tetramerization domain containing 5b)
- kcnd3 (potassium voltage-gated channel subfamily D member 3)
- si:ch73-334d15.4 (si:ch73-334d15.4)
- shkbp1 (SH3KBP1 binding protein 1)
- kctd12b (potassium channel tetramerisation domain containing 12b)
- kcng4a (potassium voltage-gated channel modifier subfamily G member 4a)
- kctd15a (potassium channel tetramerization domain containing 15a)
- kcnc3a (potassium voltage-gated channel subfamily C member 3a)
- kcna5
- kcna1a (potassium voltage-gated channel subfamily A member 1a)
- kcng2 (potassium voltage-gated channel modifier subfamily G member 2)
- kcna3a (potassium voltage-gated channel subfamily A member 3a)
- kctd6b (potassium channel tetramerization domain containing 6b)
- kcnd1 (potassium voltage-gated channel subfamily D member 1)
- kctd17 (potassium channel tetramerization domain containing 17)
- kctd15b (potassium channel tetramerization domain containing 15b)
- kcnv1 (potassium voltage-gated channel modifier subfamily V member 1)
- kcna3b
- kctd7 (potassium channel tetramerization domain containing 7)
- kcnc3b (potassium voltage-gated channel subfamily C member 3b)
- kcna2a
- kcng3 (potassium voltage-gated channel modifier subfamily G member 3)
- kcnv2a (potassium voltage-gated channel modifier subfamily V member 2a)
- kctd13 (potassium channel tetramerization domain containing 13)
- kctd3 (potassium channel tetramerization domain containing 3)

Genes annotated directly: involved in, ISS (4):
- jmjd6 (jumonji domain containing 6, arginine demethylase and lysine hydroxylase)
- spast (spastin)
- letm1 (leucine zipper and EF-hand containing transmembrane protein 1)
- rbmx (RNA binding motif protein X-linked)

Further genes annotated to more specific terms (16):
tdo2a, tdo2b, evlb, atp5if1b, samhd1a, crtc1a, usp16, crtc1b, atp5if1a, crtc2, aldh9a1a.1, uox, trpm2, cdadc1, crtc3, aldh9a1b

GO term: protein homooligomerization
The process of creating protein oligomers, compounds composed of a small number, usually between three and ten, of identical component monomers. Oligomers may be formed by the polymerization of a number of monomers or the depolymerization of a large protein polymer.
Identifier: GO:0051260
Synonyms: protein homooligomer assembly; protein homooligomer biosynthesis; protein homooligomer biosynthetic process; protein homooligomer formation
Parent terms: is a protein complex oligomerization
Child terms with annotated genes: protein homotetramerization (15); protein homotrimerization (1)
